Organism: Mus musculus
Source: Mouse Genome Informatics, Mammalian Phenotype annotations of single-gene genotypes

Genes whose perturbation gives this phenotype (2):
- Card11 (caspase recruitment domain family, member 11): Card11<em1Welu>/Card11<em1Welu> PMID:31784498
- Sh2d1a (SH2 domain containing 1A): Sh2d1a<tm1Cpt>/Sh2d1a<tm1Cpt> PMID:22613797; Sh2d1a<tm1Cpt>/Y PMID:22613797

Further genes annotated to more specific terms (48):
- Aicda (activation-induced cytidine deaminase)
- Arhgef1 (Rho guanine nucleotide exchange factor 1)
- Bach2 (BTB and CNC homology, basic leucine zipper transcription factor 2)
- Batf (basic leucine zipper transcription factor, ATF-like)
- Bcl6 (B cell leukemia/lymphoma 6)
- Cd274 (CD274 antigen)
- Cd40 (CD40 antigen)
- Cd84 (CD84 antigen)
- Cdh17 (cadherin 17)
- Clta (clathrin light chain A)
- Dock8 (dedicator of cytokinesis 8)
- Efhd2 (EF hand domain containing 2)
- Fam72a (family with sequence similarity 72, member A)
- Fasl (Fas ligand)
- Fcgr2b (Fc receptor, IgG, low affinity IIb)
- Galnt1 (polypeptide N-acetylgalactosaminyltransferase 1)
- Gt(ROSA)26Sor (gene trap ROSA 26, Philippe Soriano)
- Icos (inducible T cell co-stimulator)
- Ighg1 (immunoglobulin heavy constant gamma 1 (G1m marker))
- Ighg2c (immunoglobulin heavy constant gamma 2C)
- Il2 (interleukin 2)
- Il21 (interleukin 21)
- Itk (IL2 inducible T cell kinase)
- Ltb (lymphotoxin B)
- Map3k14 (mitogen-activated protein kinase kinase kinase 14)
- Mir155 (microRNA 155)
- Mir210 (microRNA 210)
- Mirc14
- N4bp1 (NEDD4 binding protein 1)
- Ncf2 (neutrophil cytosolic factor 2)
- Pkn1 (protein kinase N1)
- Polb (polymerase (DNA directed), beta)
- Ptpn22 (protein tyrosine phosphatase, non-receptor type 22 (lymphoid))
- Rgs13 (regulator of G-protein signaling 13)
- Rinl (Ras and Rab interactor-like)
- Rragc (Ras-related GTP binding C)
- S1pr2 (sphingosine-1-phosphate receptor 2)
- Sik3 (SIK family kinase 3)
- Tlr7 (toll-like receptor 7)
- Tnf (tumor necrosis factor)
- Tnfsf15 (tumor necrosis factor (ligand) superfamily, member 15)
- Tnip1 (TNFAIP3 interacting protein 1)
- Tox2 (TOX high mobility group box family member 2)
- Tyrobp (TYRO protein tyrosine kinase binding protein)
- Was (Wiskott-Aldrich syndrome)
- Ydjc (YdjC homolog (bacterial))
- Zc3h12c (zinc finger CCCH type containing 12C)
- Zeb1 (zinc finger E-box binding homeobox 1)

Phenotype: abnormal germinal center B cell morphology
any structural anomaly of a rapidly cycling mature B cell which have downregulated IgD expression and exhibit high levels of binding by peanut agglutinin (PNA), and are involved in T-dependent immune responses; germinal center B cells are found typically in the germinal centers of lymph nodes and spleen
Identifier: MP:0008176
Synonyms: abnormal germinal centre B cell morphology
Parent terms: is a abnormal mature B cell morphology
Child terms with annotated genes: abnormal germinal center B cell number (50)
